GO term: ceramide biosynthetic process
Species: Xenopus tropicalis
Database: Gene Ontology annotations
Description: The chemical reactions and pathways resulting in the formation of ceramides, any N-acylated sphingoid.
Identifier: GO:0046513
Synonyms: ceramide anabolism; ceramide biosynthesis; ceramide formation; ceramide synthesis
Parent terms: is a ceramide metabolic process; is a sphingolipid biosynthetic process
Child terms with annotated genes: ganglioside biosynthetic process (9); glucosylceramide biosynthetic process (1); galactosylceramide biosynthetic process (2)
Aspect: biological process
Evidence codes: IBA biological aspect of ancestor; IEA electronic annotation; ISS sequence or structural similarity

Genes annotated directly (2):
- fa2h (fatty acid 2-hydroxylase): acts upstream of or within, IEA
- sptssb (serine palmitoyltransferase small subunit B): acts upstream of or within, ISS | involved in, IBA

Genes annotated directly: acts upstream of or within, IEA | involved in, IBA (8):
- cers6 (ceramide synthase 6)
- smpd1 (sphingomyelin phosphodiesterase 1)
- cers4 (ceramide synthase 4)
- cers3 (ceramide synthase 3)
- cers1 (ceramide synthase 1)
- cers2 (ceramide synthase 2)
- samd8 (sterile alpha motif domain containing 8)
- cers5 (ceramide synthase 5)

Genes annotated directly: involved in, IBA (12):
- agk (acylglycerol kinase)
- degs1 (delta(4)-desaturase, sphingolipid 1)
- degs2 (delta(4)-desaturase, sphingolipid 2)
- degs3 (degenerative spermatocyte homolog 3, lipid desaturase)
- sgms1 (sphingomyelin synthase 1)
- sgms2 (sphingomyelin synthase 2)
- smpd4 (sphingomyelin phosphodiesterase 4)
- sptlc1 (serine palmitoyltransferase, long chain base subunit 1)
- sptlc2 (serine palmitoyltransferase, long chain base subunit 2)
- sptlc3 (serine palmitoyltransferase, long chain base subunit 3)
- sptssa (serine palmitoyltransferase small subunit A)
- tlcd3b (TLC domain containing 3B)

Further genes annotated to more specific terms (12):
st6galnac3, st3gal8, st8sia1, gal3st1, ugcg, st3gal2, st6galnac6, st3gal1, st6galnac4, ugt8, st6galnac5, b4galnt1
